# synaptic vesicle membrane

Organism: Rattus norvegicus
Source: Gene Ontology annotations
Aspect: cellular component
Evidence codes: EXP inferred from experiment; IBA biological aspect of ancestor; IDA direct assay; IEA electronic annotation; IEP expression pattern; IMP mutant phenotype; ISO sequence orthology; ISS sequence or structural similarity; NAS non-traceable author statement; TAS traceable author statement

The lipid bilayer surrounding a synaptic vesicle.

Genes annotated directly (124):
- Dnajc5 (DnaJ heat shock protein family (Hsp40) member C5): is active in, IDA (part of brain) PMID:11580898; IEP (part of brain) PMID:11580898; IDA (part of brain) PMID:7535880; IEP (part of brain) PMID:7535880
- Tmem230 (transmembrane protein 230): is active in, IDA (part of hippocampal formation) PMID:27270108
- Syn2 (synapsin II): is active in, IBA | located in, ISS; IEA; ISO
- Rab10 (RAB10, member RAS oncogene family): is active in, EXP (part of cerebral hemisphere) PMID:20926670; EXP (part of hippocampal formation) PMID:20926670; IDA (part of cerebral hemisphere) PMID:20926670; IDA (part of hippocampal formation) PMID:20926670; 4 more
- Rab5c (RAB5C, member RAS oncogene family): is active in, EXP (part of cerebral hemisphere) PMID:20926670; IDA (part of cerebral hemisphere) PMID:20926670 | located in, IDA (part of hippocampal neuron) PMID:20926670
- Atp6v0a4 (ATPase H+ transporting V0 subunit a4): is active in, EXP PMID:23622064; IDA PMID:23622064; IEP PMID:23622064
- Atp6v0a1 (ATPase H+ transporting V0 subunit a1): is active in, EXP PMID:32165585; IDA PMID:32165585; IEP PMID:32165585 | located in, IEA
- Drd2 (dopamine receptor D2): located in, IDA PMID:7623147
- Stx7 (syntaxin 7): is active in, EXP (part of brain) PMID:17110340; IDA (part of brain) PMID:17110340; ISO | located in, IEA
- Dmd (dystrophin): located in, IDA PMID:1454857
- Rab2a (RAB2A, member RAS oncogene family): is active in, EXP (part of cerebral hemisphere) PMID:20926670; IDA (part of cerebral hemisphere) PMID:20926670; IEP (part of cerebral hemisphere) PMID:20926670 | located in, IEA
- Rab3b (RAB3B, member RAS oncogene family): is active in, EXP (part of brain) PMID:17110340; IDA (part of brain) PMID:17110340; IEP (part of brain) PMID:17110340; ISO | located in, IDA (part of hippocampal neuron) PMID:20926670
- Calm1 (calmodulin 1): colocalizes with, IMP PMID:23792689
- Ica1 (islet cell autoantigen 1): located in, ISS; IEA; ISO
- Slc2a3 (solute carrier family 2 member 3): located in, IDA PMID:10318820
- Sv2a (synaptic vesicle glycoprotein 2a): is active in, EXP (part of cerebral hemisphere) PMID:23622064; IDA (part of cerebral hemisphere) PMID:23622064; IBA | located in, IDA PMID:1519064; IEA
- Atp6v1g2 (ATPase H+ transporting V1 subunit G2): is active in, IBA | located in, IEA; ISO
- Rab7a (RAB7A, member RAS oncogene family): is active in, EXP (part of cerebral hemisphere) PMID:20926670; EXP (part of hippocampal formation) PMID:20926670; IDA (part of cerebral hemisphere) PMID:20926670; IDA (part of hippocampal formation) PMID:20926670; 4 more | located in, ISO
- Slc18b1 (solute carrier family 18 member B1): is active in, IBA | located in, IDA PMID:25355561; IEA
- Lamp1 (lysosome associated membrane protein 1): is active in, EXP (part of brain) PMID:17110340; IDA (part of brain) PMID:17110340
- Rab5b (RAB5B, member RAS oncogene family): is active in, EXP (part of cerebral hemisphere) PMID:20926670; IDA (part of cerebral hemisphere) PMID:20926670 | located in, IDA (part of hippocampal neuron) PMID:20926670
- Sh3gl2 (SH3 domain containing GRB2 like 2, endophilin A1): is active in, IDA (part of glutamatergic synapse; part of hippocampal formation) PMID:17088211
- Ptprn2 (protein tyrosine phosphatase, receptor type N2): is active in, EXP (part of cerebral hemisphere) PMID:23622064; IDA (part of cerebral hemisphere) PMID:23622064 | located in, ISS; IEA; ISO
- Atp2b1 (ATPase plasma membrane Ca2+ transporting 1): located in, ISS; IEA; ISO
- Snca (synuclein alpha): is active in, IBA; ISO
- Syt9 (synaptotagmin 9): is active in, ISO | located in, IEA
- Slc6a2 (solute carrier family 6 member 2): is active in, IDA (part of cerebral cortex) PMID:10753308; IDA (part of superior cervical ganglion) PMID:10753308; IEP (part of cerebral cortex) PMID:10753308; IEP (part of superior cervical ganglion) PMID:10753308
- Syt5 (synaptotagmin 5): is active in, IBA | located in, IEA
- Slc6a7 (solute carrier family 6 member 7): is active in, IDA (part of Schaffer collateral - CA1 synapse) PMID:9870934; IDA (part of glutamatergic synapse; part of brain) PMID:9870934; IDA (part of glutamatergic synapse; part of striatum) PMID:9870934; IDA (part of neocortex) PMID:9870934; 8 more
- Atp6v0c (ATPase H+ transporting V0 subunit C): is active in, EXP PMID:32165585; IDA PMID:32165585; IEP PMID:32165585 | located in, IEA
- Otof (otoferlin): is active in, IBA; ISO | located in, ISS; IEA; ISO
- Rab11a (RAB11a, member RAS oncogene family): is active in, EXP PMID:33376223; IDA PMID:33376223 | located in, IEA
- Slc17a7 (solute carrier family 17 member 7): is active in, IDA (part of hippocampal formation) PMID:18502731; IEP (part of hippocampal formation) PMID:18502731; IBA | located in, IDA PMID:29642010; IEA; ISO
- Vti1a (vesicle transport through interaction with t-SNAREs 1A): is active in, IDA (part of hippocampal mossy fiber to CA3 synapse) PMID:12067063; IEP (part of hippocampal mossy fiber to CA3 synapse) PMID:12067063 | located in, IEA
- Sema4c (semaphorin 4C): located in, IEA; ISO
- Stx1a (syntaxin 1A): is active in, IDA PMID:23622064; IDA (part of Schaffer collateral - CA1 synapse) PMID:26903802; IDA (part of brain) PMID:7860636; IEP (part of brain) PMID:7860636 | located in, IDA PMID:14645230; IEA; ISO
- Scamp5 (secretory carrier membrane protein 5): is active in, IDA (part of brain) PMID:11050114; IEP (part of brain) PMID:11050114 | located in, IEA
- Rab14 (RAB14, member RAS oncogene family): is active in, EXP (part of cerebral hemisphere) PMID:20926670; EXP (part of hippocampal formation) PMID:20926670; IDA (part of cerebral hemisphere) PMID:20926670; IDA (part of hippocampal formation) PMID:20926670; 4 more | located in, IEA
- Slc35f1 (solute carrier family 35, member F1): located in, IEA; ISO
- Vamp2 (vesicle-associated membrane protein 2): is active in, EXP (part of brain) PMID:17110340; IDA (part of brain) PMID:17110340; IDA (part of hippocampal formation) PMID:30703389 | located in, NAS PMID:10908612; IDA PMID:23792689; IEA; ISO
- Syngr1 (synaptogyrin 1): is active in, EXP (part of brain) PMID:17110340; IDA (part of brain) PMID:17110340; IDA PMID:2182650; IEP PMID:2182650 | located in, IDA PMID:8557746; IEA
- Mctp1 (multiple C2 and transmembrane domain containing 1): is active in, IBA | located in, IDA PMID:26195140; IEA
- Calm2 (calmodulin 2): colocalizes with, IMP PMID:23792689
- Rab4a (RAB4A, member RAS oncogene family): is active in, IDA (part of cerebral hemisphere) PMID:20926670; IEP (part of cerebral hemisphere) PMID:20926670 | located in, IEA
- Gng7 (G protein subunit gamma 7): is active in, IDA (part of Schaffer collateral - CA1 synapse) PMID:12837624; IDA (part of parallel fiber to Purkinje cell synapse) PMID:12837624
- Rab11b (RAB11B, member RAS oncogene family): is active in, EXP (part of cerebral hemisphere) PMID:20926670; EXP (part of hippocampal formation) PMID:20926670; IDA (part of cerebral hemisphere) PMID:20926670; IDA (part of hippocampal formation) PMID:20926670; 4 more | located in, IEA
- Syndig1 (synapse differentiation inducing 1): is active in, IBA; IEA; ISO
- Slc17a5 (solute carrier family 17 member 5): is active in, IEA; ISO | located in, IEA
- Rab4b (RAB4B, member RAS oncogene family): is active in, EXP (part of cerebral hemisphere) PMID:20926670; EXP (part of hippocampal formation) PMID:20926670; IDA (part of cerebral hemisphere) PMID:20926670; IDA (part of hippocampal formation) PMID:20926670; 4 more | located in, IEA
- Gria2 (glutamate ionotropic receptor AMPA type subunit 2): is active in, ISO | located in, IDA PMID:12554656
- Atp6v0e2 (ATPase, H+ transporting V0 subunit e2): is active in, EXP PMID:32165585; IDA PMID:32165585; IEP PMID:32165585 | located in, IEA
- Syp (synaptophysin): is active in, IDA (part of brain) PMID:3923488; IDA (part of retina) PMID:3923488; IDA (part of spinal cord) PMID:3923488; IEP (part of brain) PMID:3923488; 4 more | located in, IDA PMID:12181340; IDA PMID:23792689; IEA; ISO
- Oprk1 (opioid receptor, kappa 1): is active in, IDA (part of striatum) PMID:11746715
- Gnb2 (G protein subunit beta 2): is active in, IDA (part of parallel fiber to Purkinje cell synapse) PMID:12837624
- Bcl2l1 (Bcl2-like 1): colocalizes with, IDA PMID:23792689 | located in, IEA
- Abcc8 (ATP binding cassette subfamily C member 8): located in, IDA PMID:14645230
- Atp6v0d1 (ATPase H+ transporting V0 subunit D1): is active in, EXP PMID:32165585; IDA PMID:32165585; IEP PMID:32165585
- Rab27b (RAB27B, member RAS oncogene family): is active in, EXP (part of cerebral hemisphere) PMID:20926670; EXP (part of hippocampal formation) PMID:20926670; IDA (part of cerebral hemisphere) PMID:20926670; IDA (part of hippocampal formation) PMID:20926670; 2 more | located in, IDA (part of hippocampal neuron) PMID:20926670
- Syn3 (synapsin III): is active in, IBA | located in, IEA; ISO
- Slc6a9 (solute carrier family 6 member 9): is active in, IDA (part of brain) PMID:24036061
- Rph3a (rabphilin 3A): located in, IDA PMID:7946335; IEA
- Syngr2 (synaptogyrin 2): located in, IDA PMID:12928441
- Gnao1 (G protein subunit alpha o1): is active in, IDA (part of parallel fiber to Purkinje cell synapse) PMID:12837624
- Dtnbp1 (dystrobrevin binding protein 1): is active in, IBA; ISO | located in, IDA PMID:19428785; ISS; IEA; ISO
- Slc17a8 (solute carrier family 17 member 8): is active in, IBA; ISO | located in, IDA PMID:12388773; IEA; ISO
- Dnm1l (dynamin 1-like): is active in, IDA (part of hippocampal formation) PMID:23792689 | located in, IEA
- Slc35g2 (solute carrier family 35, member G2): located in, IEA; ISO
- Slc18a1 (solute carrier family 18 member A1): is active in, IBA | located in, IEA
- Slc9b2 (solute carrier family 9 member B2): located in, ISO
- Apc (APC regulator of WNT signaling pathway): located in, IDA PMID:8638125
- Gad2 (glutamate decarboxylase 2): located in, IDA PMID:8999827
- Kif1b (kinesin family member 1B): is active in, ISS; ISO | located in, IEA
- Rab3c (RAB3C, member RAS oncogene family): is active in, IDA (part of cerebral cortex) PMID:8157621; IEP (part of cerebral cortex) PMID:8157621
- Vamp7 (vesicle-associated membrane protein 7): is active in, IDA (part of hippocampal mossy fiber to CA3 synapse) PMID:14596849; IDA (part of amygdala) PMID:14596849; IDA (part of spinal cord) PMID:14596849; IDA (part of hippocampal formation) PMID:14596849; 4 more
- Atp6ap2 (ATPase H+ transporting accessory protein 2): is active in, EXP PMID:32165585; IDA PMID:32165585; IEP PMID:32165585 | located in, IEA
- Dlg1 (discs large MAGUK scaffold protein 1): located in, IDA PMID:8638125
- Pi4k2a (phosphatidylinositol 4-kinase type 2 alpha): located in, IDA PMID:12646710
- Clta (clathrin, light chain A): is active in, IDA (part of brain) PMID:1325974; IEP (part of brain) PMID:1325974; IBA | located in, IDA PMID:23792689
- Syn1 (synapsin I): is active in, IBA | located in, IEA; ISO
- Trpm7 (transient receptor potential cation channel, subfamily M, member 7): located in, IDA PMID:17088214
- Sypl1 (synaptophysin-like 1): is active in, EXP (part of brain) PMID:17110340; IDA (part of brain) PMID:17110340
- Slc5a7 (solute carrier family 5 member 7): located in, ISS; IEA; ISO
- Slc22a2 (solute carrier family 22 member 2): is active in, IDA (part of cholinergic synapse; part of spinal cord) PMID:23958595
- Atp6ap1 (ATPase H+ transporting accessory protein 1): is active in, EXP PMID:32165585; IDA PMID:32165585; IEP PMID:32165585 | located in, IEA
- Wfs1 (wolframin ER transmembrane glycoprotein): is active in, EXP (part of brain) PMID:17110340; IDA (part of brain) PMID:17110340
- Scamp1 (secretory carrier membrane protein 1): is active in, IDA (part of brain) PMID:11050114; IEP (part of brain) PMID:11050114; IDA (part of brain) PMID:8404846; IDA (part of cerebellum) PMID:8404846; 2 more | located in, IEA; ISO
- Gabra2 (gamma-aminobutyric acid type A receptor subunit alpha 2): located in, ISO
- Syt10 (synaptotagmin 10): located in, TAS
- Mal2 (mal, T-cell differentiation protein 2): is active in, EXP (part of hippocampal mossy fiber to CA3 synapse) PMID:20053882; EXP (part of glutamatergic synapse; part of cerebellum) PMID:20053882; EXP (part of glutamatergic synapse; part of hippocampal formation) PMID:20053882; IDA (part of hippocampal mossy fiber to CA3 synapse) PMID:20053882; 5 more
- Ptprs (protein tyrosine phosphatase, receptor type, S): located in, IDA PMID:22519304; IEA
- Stx6 (syntaxin 6): is active in, IDA (part of hippocampal formation) PMID:17004320; IEP (part of hippocampal formation) PMID:17004320; EXP (part of brain) PMID:17110340; IDA (part of brain) PMID:17110340; 1 more
- Slc30a3 (solute carrier family 30 member 3): is active in, ISO | located in, IEA; ISO
- Mff (mitochondrial fission factor): colocalizes with, IMP PMID:23792689
- Syt1 (synaptotagmin 1): is active in, IDA (part of hippocampal mossy fiber to CA3 synapse) PMID:7298720; IDA (part of cerebellum) PMID:7298720; IBA | located in, TAS PMID:2333096; IDA PMID:23792689; IEA; ISO
- Stx12 (syntaxin 12): is active in, IDA (part of hippocampal formation) PMID:17004320; IEP (part of hippocampal formation) PMID:17004320; EXP (part of brain) PMID:17110340; IDA (part of brain) PMID:17110340; 1 more | located in, IEA
- Synpr (synaptoporin): is active in, IDA (part of brain) PMID:2206533; IEP (part of brain) PMID:2206533; IBA | located in, NAS PMID:12974474; IEA
- Slc17a6 (solute carrier family 17 member 6): is active in, IDA (part of hippocampal formation) PMID:18502731; IEP (part of hippocampal formation) PMID:18502731; IBA | located in, IEA; ISO
- Slc18a3 (solute carrier family 18 member A3): is active in, IDA (part of cholinergic synapse; part of hippocampal formation) PMID:8601799; IDA (part of neuromuscular junction) PMID:8622973; IDA (part of cholinergic synapse; part of cerebral cortex) PMID:8622973; IDA (part of cholinergic synapse; part of forebrain) PMID:8622973; 1 more | located in, IDA PMID:9182805; IEA
- Sv2c (synaptic vesicle glycoprotein 2c): is active in, EXP (part of cerebral hemisphere) PMID:23622064; IDA (part of cerebral hemisphere) PMID:23622064; IBA | located in, IEA
- Cdk16 (cyclin-dependent kinase 16): is active in, IDA PMID:16461345; IEP PMID:16461345
- Stx16 (syntaxin 16): is active in, IDA PMID:12067063; IEP PMID:12067063; EXP (part of brain) PMID:17110340; IDA (part of brain) PMID:17110340
- Atp8a1 (ATPase phospholipid transporting 8A1): is active in, EXP (part of cerebral hemisphere) PMID:23622064; IDA (part of cerebral hemisphere) PMID:23622064; ISO
- Rab3a (RAB3A, member RAS oncogene family): is active in, EXP (part of brain) PMID:17110340; IDA (part of brain) PMID:17110340; IEP (part of brain) PMID:17110340; IBA; 1 more | located in, IDA (part of hippocampal neuron) PMID:20926670
- Rab35 (RAB35, member RAS oncogene family): is active in, EXP (part of cerebral hemisphere) PMID:20926670; IDA (part of cerebral hemisphere) PMID:20926670; IEP (part of cerebral hemisphere) PMID:20926670 | located in, IDA (part of hippocampal neuron) PMID:20926670
- Tmem163 (transmembrane protein 163): is active in, IDA (part of brain) PMID:17623043; IEP (part of brain) PMID:17623043; IBA | located in, IDA PMID:17623043; IEA; ISO
- Prkn (parkin RBR E3 ubiquitin protein ligase): is active in, IDA (part of midbrain) PMID:15480834; IDA (part of dorsal plus ventral thalamus) PMID:15480834; IDA (part of brainstem) PMID:15480834 | located in, IDA PMID:11432972
- Cltb (clathrin, light chain B): is active in, IDA (part of brain) PMID:1325974; IEP (part of brain) PMID:1325974; IBA
- Slc4a8 (solute carrier family 4 member 8): located in, IDA PMID:22102085; IEA
- Oprd1 (opioid receptor, delta 1): is active in, IDA (part of spinal cord) PMID:7666182
- Calm3 (calmodulin 3): colocalizes with, IMP PMID:23792689
- Slc32a1 (solute carrier family 32 member 1): is active in, IDA (part of hippocampal formation) PMID:18502731; IEP (part of hippocampal formation) PMID:18502731; IDA (part of GABA-ergic synapse; part of cerebellum) PMID:9822734; IDA (part of GABA-ergic synapse; part of hippocampal formation) PMID:9822734; 2 more | located in, IEA
- Anxa5 (annexin A5): is active in, IDA (part of cerebral cortex) PMID:8931014; IDA (part of cerebellum) PMID:8931014; IDA (part of spinal cord) PMID:8931014
- Rab5a (RAB5A, member RAS oncogene family): is active in, EXP (part of cerebral hemisphere) PMID:20926670; EXP (part of hippocampal formation) PMID:20926670; IDA (part of cerebral hemisphere) PMID:20926670; IDA (part of hippocampal formation) PMID:20926670; 5 more | located in, IDA (part of hippocampal neuron) PMID:20926670
- Svop (SV2 related protein): is active in, IDA (part of brain) PMID:9801366; IEP (part of brain) PMID:9801366 | located in, IEA
- Rab5al1 (Rab5a, member RAS oncogene family-like 1): is active in, EXP (part of cerebral hemisphere) PMID:20926670; EXP (part of hippocampal formation) PMID:20926670; IDA (part of cerebral hemisphere) PMID:20926670; IDA (part of hippocampal formation) PMID:20926670; 5 more | located in, IDA (part of hippocampal neuron) PMID:20926670
- Syt2 (synaptotagmin 2): is active in, IDA (part of cerebral cortex) PMID:9867811; IEP (part of cerebral cortex) PMID:9867811; IBA | located in, TAS PMID:1856191; IEA
- Phaf1 (phagophore assembly factor 1): is active in, IBA | located in, IDA PMID:14529721
- Vamp3 (vesicle-associated membrane protein 3): is active in, EXP (part of brain) PMID:17110340; IDA (part of brain) PMID:17110340; IEP (part of brain) PMID:17110340
- Syt11 (synaptotagmin 11): is active in, IDA (part of Schaffer collateral - CA1 synapse) PMID:22960622
- Sv2b (synaptic vesicle glycoprotein 2b): is active in, IDA (part of glutamatergic synapse; part of cerebral cortex) PMID:22275882; EXP (part of cerebral hemisphere) PMID:23622064; IDA (part of cerebral hemisphere) PMID:23622064; IBA | located in, IEA
- Slc6a17 (solute carrier family 6 member 17): is active in, IDA (part of glutamatergic synapse; part of brain) PMID:10103130; IDA (part of GABA-ergic synapse; part of brain) PMID:10103130; IEP (part of glutamatergic synapse; part of brain) PMID:10103130; IEP (part of GABA-ergic synapse; part of brain) PMID:10103130 | located in, IEA
- Unc13c (unc-13 homolog C): is active in, IBA | located in, IDA (part of cerebral cortex) PMID:9895278
- Syt12 (synaptotagmin 12): is active in, IEA; ISO | located in, IEA
- Slc18a2 (solute carrier family 18 member A2): is active in, IDA (part of dopaminergic synapse; part of striatum) PMID:8753875; IDA (part of dopaminergic synapse; part of ventral tegmental area) PMID:8753875; IBA | located in, IDA PMID:16301178; IDA PMID:19038779; IEA; ISO

Genes annotated directly: is active in, IBA (9):
- Mctp2 (multiple C2 and transmembrane domain containing 2)
- Borcs5 (BLOC-1 related complex subunit 5)
- Atp6v1g3 (ATPase H+ transporting V1 subunit G3)
- Syt8 (synaptotagmin 8)
- Syt13 (synaptotagmin 13)
- Unc13a (unc-13 homolog A)
- Atp6v1g1 (ATPase H+ transporting V1 subunit G1)
- Sypl2 (synaptophysin-like 2)
- Unc13b (unc-13 homolog B)

Genes annotated directly: is active in, ISO (12):
- Anp32e (acidic nuclear phosphoprotein 32 family member E)
- Arpc2 (actin related protein 2/3 complex, subunit 2)
- Clcn3 (Cl-/H+ antiporter 3)
- Dlg2 (discs large MAGUK scaffold protein 2)
- Gria1 (glutamate ionotropic receptor AMPA type subunit 1)
- Grin1 (glutamate ionotropic receptor NMDA type subunit 1)
- Ppt1 (palmitoyl-protein thioesterase 1)
- Prrt1 (proline-rich transmembrane protein 1)
- Rab26 (RAB26, member RAS oncogene family)
- Rac1 (Rac family small GTPase 1)
- Slc10a4 (solute carrier family 10, member 4)
- Tafa4 (TAFA chemokine like family member 4)

Genes annotated directly: located in, IEA (27):
Rab2b Atp6v1e1 Prrt2 Atp6v1b2 Vamp1 Bsn Syt6 Lrrk2 Amph Atp6v1f Lamp5 Rab17 Dgki Znrf2 Atp6ap1l Doc2a Tprg1l Rab39a Atp6v1c1 Znrf1 Rab43 Rab25 Syt7 Septin8 Rab42
Snapin Rab19

Genes annotated directly: is active in, IEA; ISO (4):
- Cplx3 (complexin 3)
- Gpr151 (G protein-coupled receptor 151)
- Phf24 (PHD finger protein 24)
- Slc35d3 (solute carrier family 35, member D3)

Further genes annotated to more specific terms (13):
- Atm (ATM serine/threonine kinase)
- Atp6v1a (ATPase H+ transporting V1 subunit A)
- Atp6v1b1 (ATPase H+ transporting V1 subunit B1)
- Atp6v1d (ATPase H+ transporting V1 subunit D)
- Atp6v1h (ATPase H+ transporting V1 subunit H)
- Atr (ATR checkpoint kinase)
- Bin1 (bridging integrator 1)
- Btbd8 (BTB domain containing 8)
- Cltc (clathrin heavy chain)
- Doc2b (double C2 domain beta)
- Doc2g (double C2-like domains, gamma)
- Sgta (small glutamine rich tetratricopeptide repeat co-chaperone alpha)
- Snap29 (synaptosome associated protein 29)

Identifier: GO:0030672
Parent terms: is a exocytic vesicle membrane; part of synaptic vesicle
Child terms with annotated genes: extrinsic component of synaptic vesicle membrane (26)
